Organism: Candida dubliniensis CD36
Source: Gene Ontology annotations
Aspect: biological process
Evidence codes: IEA electronic annotation

Genes annotated directly (1):
- CHO1 (CDP-diacylglycerol-serine O-phosphatidyltransferase): acts upstream of or within, IEA

GO term: phosphatidylserine metabolic process
The chemical reactions and pathways involving phosphatidylserines, any of a class of glycerophospholipids in which the phosphatidyl group is esterified to the hydroxyl group of L-serine. They are important constituents of cell membranes.
Identifier: GO:0006658
Synonyms: phosphatidylserine metabolism
Parent terms: is a modified amino acid metabolic process; is a glycerophospholipid metabolic process
